Organism: Xenopus laevis
Source: Gene Ontology annotations
Aspect: biological process
Evidence codes: ISS sequence or structural similarity

Genes annotated directly (2):
- fmr1.S (fragile X messenger ribonucleoprotein 1 S homeolog): acts upstream of or within, ISS
- fmr1.L (fragile X messenger ribonucleoprotein 1 L homeolog): acts upstream of or within, ISS

GO term: negative regulation of long-term synaptic depression
Any process that stops, prevents or reduces the frequency, rate or extent of long term synaptic depression.
Identifier: GO:1900453
Synonyms: down regulation of long term synaptic depression; down-regulation of long term synaptic depression; downregulation of long term synaptic depression
Parent terms: is a negative regulation of biological process; is a positive regulation of synaptic transmission; is a regulation of long-term synaptic depression
Regulates: negatively regulates long-term synaptic depression
